GO term: oligosaccharyltransferase complex B
Species: Canis lupus familiaris
Database: Gene Ontology annotations
Description: An oligosaccharyltransferase complex that contains STT3B as the catalytic subunit.
Identifier: GO:0160227
Synonyms: OST-B
Parent terms: is a oligosaccharyltransferase complex
Aspect: cellular component
Evidence codes: IEA electronic annotation

Genes annotated directly: part of, IEA (4):
- DAD1 (defender against cell death 1)
- MAGT1 (magnesium transporter 1)
- RPN1 (ribophorin I)
- STT3B (STT3 oligosaccharyltransferase complex catalytic subunit B)
